# mannan polymerase complex

Organism: Schizosaccharomyces pombe
Source: Gene Ontology annotations
Aspect: cellular component
Evidence codes: IBA biological aspect of ancestor

A protein complex with alpha-(1->6)-mannosyltransferase activity, located in the cis Golgi membrane; adds mannan to N-linked glycans on proteins.

Genes annotated directly: part of, IBA (4):
anp1, gmh4, mnn9, och1

Further genes annotated to more specific terms (1):
gma12

Identifier: GO:0000136
Synonyms: alpha-1,6-mannosyltransferase complex
Parent terms: is a mannosyltransferase complex; is a membrane protein complex; part of Golgi cis cisterna; part of Golgi membrane
Child terms with annotated genes: mannan polymerase II complex (4)
